Organism: Rattus norvegicus
Source: Gene Ontology annotations
Aspect: biological process
Evidence codes: ISO sequence orthology

Genes annotated directly (1):
- Clec7a (C-type lectin domain containing 7A): involved in, ISO

GO term: detection of molecule of fungal origin
The series of events in which a stimulus from a molecule of fungal origin is received and converted into a molecular signal.
Identifier: GO:0032491
Synonyms: detection of fungal associated molecule; detection of fungus associated molecule
Parent terms: is a response to molecule of fungal origin; is a detection of chemical stimulus; is a detection of external biotic stimulus
